Organism: Homo sapiens
Source: miEAA, miRTarBase mature

microRNAs (99):
hsa-miR-106a-5p hsa-miR-106b-5p hsa-miR-1227-3p hsa-miR-1281 hsa-miR-1287-5p hsa-miR-1292-3p hsa-miR-1297 hsa-miR-1304-3p hsa-miR-1307-3p hsa-miR-150-5p hsa-miR-1539 hsa-miR-17-5p hsa-miR-186-3p hsa-miR-1913 hsa-miR-1976 hsa-miR-20a-5p hsa-miR-20b-5p hsa-miR-26a-5p hsa-miR-26b-5p hsa-miR-302a-3p hsa-miR-302b-3p hsa-miR-302c-3p hsa-miR-302d-3p hsa-miR-302e hsa-miR-3135b
hsa-miR-3173-5p hsa-miR-3174 hsa-miR-3189-5p hsa-miR-3199 hsa-miR-324-3p hsa-miR-365a-5p hsa-miR-365b-5p hsa-miR-371a-5p hsa-miR-371b-5p hsa-miR-372-3p hsa-miR-372-5p hsa-miR-373-3p hsa-miR-373-5p hsa-miR-3973 hsa-miR-4279 hsa-miR-4284 hsa-miR-4313 hsa-miR-4438 hsa-miR-4454 hsa-miR-4465 hsa-miR-4485-5p hsa-miR-455-5p hsa-miR-4638-5p hsa-miR-4707-3p hsa-miR-4715-3p
hsa-miR-4722-3p hsa-miR-4731-5p hsa-miR-4740-3p hsa-miR-4758-3p hsa-miR-4772-3p hsa-miR-484 hsa-miR-498-5p hsa-miR-5089-5p hsa-miR-512-3p hsa-miR-5193 hsa-miR-519d-3p hsa-miR-520a-3p hsa-miR-520b-3p hsa-miR-520c-3p hsa-miR-520d-3p hsa-miR-520e-3p hsa-miR-520g-3p hsa-miR-520h hsa-miR-526b-3p hsa-miR-5589-5p hsa-miR-562 hsa-miR-5697 hsa-miR-6073 hsa-miR-6128 hsa-miR-616-5p
hsa-miR-619-5p hsa-miR-6504-3p hsa-miR-6506-5p hsa-miR-660-3p hsa-miR-668-5p hsa-miR-6720-3p hsa-miR-6727-3p hsa-miR-6741-3p hsa-miR-6747-3p hsa-miR-6752-3p hsa-miR-6778-3p hsa-miR-6799-3p hsa-miR-6807-5p hsa-miR-6814-5p hsa-miR-6819-3p hsa-miR-6832-3p hsa-miR-6877-3p hsa-miR-6890-3p hsa-miR-7113-3p hsa-miR-7151-3p hsa-miR-7856-5p hsa-miR-8052 hsa-miR-921 hsa-miR-93-5p

microRNA set: TNFAIP8L1
